cataract 30
Xenopus tropicalis, Alliance of Genome Resources disease annotations

A cataract that has material basis in heterozygous mutation in the VIM gene on chromosome 10p13.

Identifier: DOID:0110248
Synonyms: CATARACT 30, MULTIPLE TYPES; Cataract 30, pulverulent; cataract Coppock-like; Cataract, Nuclear Diffuse Nonprogressive; CTRCT30; Dusty cataract
Parent terms: is a autosomal dominant disease; is a cataract
Evidence codes: IEA electronic annotation

Associated genes (1):
- vim (vimentin): implicated via orthology, IEA based on VIM (Hsa), Vim (Mmu)
